# TP73 (tumor protein p73)

Organism: Homo sapiens
Source: ChEA3 tissue library, ovary
Content: genes co-expressed with the factor in samples of this tissue

Co-expressed genes (300):
RP11-382N13.6, PPP5D1P, TEKTL1, FKBP4P8, EMX1, FAM170B, RARRES2P7, RP11-293D9.2, RP5-1120P11.4, SPATA12, GOLGA2P10, DSG1, FAM86MP, CLDN20, RP11-413E6.2, CH17-140K24.8, TRMT112P4, CNN2P10, OR4A17P, ZNHIT1P1, LA16C-60G3.7, E2F3P2, FKBP4P2, PHYKPL, AC007040.11,
CNKSR1, SLC6A2, GDF10, LL22NC03-30E12.11, U82695.5, RP11-629O4.1, KCNIP3, KRTAP13-1, BGLAP, GLRA4, AF228730.13, FAM47A, GAS2L1P2, TRPV3, IGHV3OR16-13, IGHV7-56, RPL12P42, RP11-536C10.11, RP4-785G19.2, PAQR3, NANOGP9, NOTUM, PPM1F, ZBTB46, PHKA2,
RAD17P2, PLA2G2F, LRRC3B, RP11-373A6.1, CACNB1, SLC39A4, RIMS3, NCOA6, TCF7, KLHL8, RP1-164L12.1, NBL1, SLC6A12, ANK2, ZBTB40, C14orf132, SLAMF8, NHLRC1, RP11-540D14.8, DLK1, RSPO1, THAP12P6, NPAS1, NLGN3, CCDC12,
RBBP8NL, DPH7, ERVW-2, CTA-298G8.2, SLC1A5, METTL21AP1, RNASE12, ANO9, CICP13, ACSBG1, RP11-294O2.1, DUSP8P1, KCNK10, ARL4AP1, TSPEAR, CMIP, PLCH2, ARHGEF16, PIK3R6, MATCAP1, TFAP2E, LRRC24, ZNF71, KBTBD11-OT1, SLC17A7,
C20orf204, ZDHHC12, TRIM17, AC004381.8, TMEM130, GABRD, SLC25A34, BCORL1, PLEKHG2, OR10Q2P, MAP2K1, RP11-212F11.1, RPL29P30, RP11-474N8.9, ZBED8, IRGM, DNAI1, OR6K5P, ONECUT3, ST8SIA1, NGB, PNPLA4, DUX4L27, FABP5P3, PUS10,
TSPAN17, BMPER, SLC25A47P1, ZNF865, KCNJ11, ZBED1, CIDEC, HSPB7, OAZ3, SNX21, ENGASE, TBC1D3B, PPP1R37, MCF2L, OR3A5P, HCG4B, DNAJA3, IL2RA, TBC1D4, SPOPL, SAMD10, RP4-580O19.2, ST18, NUCLEOLINP1, RGS11,
CTD-2410N18.5, TSPAN15, ASTL, PRRG2, L3MBTL1, ESPN, ABC13-47656900H15.1, RP11-578F21.2, RP11-457D20.2, IL5RA, SOX18, AL121578.7, TOB2P1, SH3TC1, TAS1R3, RP1-69B13.2, OR7E125P, AC109344.1, TMEM150B, SLC6A8, RP11-405F3.2, CACNA1B, ABCD1, NEURL2, DUSP8P2,
RSPO3, RP11-21G15.1, EPB41L1, KCNJ9, RP13-346H10.2, NOS1AP, RP11-803A13.1, RUNX1, TNFRSF25, WDR62, PNMA6A, ICOSLG, IGSF9, RP11-536C10.21, PIEZO1P2, CREB5, MGAT3, RAPSN, MLC1, VEGFA, IGF2BP1, HDHD5, TMEM39B, RP11-404K5.2, MADCAM1,
PTPRU, BCLAF1P1, CYP26C1, DACH2, CDAN1, TCHH, RP11-333E13.4, RASA4B, UNC93B7, UBE2SP1, ATP5F1AP3, B4GALNT4, TMCO4, PDZD8, FLG, REXO4, ZNF284, CYP4F29P, PTGER1, WASH5P, AC005105.2, RP11-22C11.1, ZNF628, SDHCP1, PPP1R12C,
OR13C6P, AC019109.1, NLRP11, PLXNA1, WWOX, AC020915.2, CHTF8P1, AC018892.9, EPN2, RP11-20P5.2, TNK2, WDR4, SHKBP1, ICE2P1, PCP2, RP11-290O12.1, LRFN3, METTL13, MAD2L1, RP11-31H15.2, KRTAP10-4, RP11-736I10.2, DNAJA1P4, CHCHD2P8, SFSWAP,
SALL4P5, RPS15AP6, CTD-2509G16.3, PLEKHN1, THPO, RP11-561N12.1, YWHAZP7, RPS20P21, TCAM1P, RP11-551L14.4, MYL12AP1, TMEM79, C11orf87, DOK7, TLX2, KRT18P26, ZSWIM4, PRR5L, NOXA1, NPM1P2, SACK1F, RP11-548K12.5, OR2S1P, PDZD2, MKNK2,
RNF224, RP11-438O11.1, PFKL, AFF2, PKD1P5, RPS2P35, SUSD2, GLI1, KCNT1, LYPLA1P3, SLC49A3, NAB2, AC092638.2, DCLK3, VWA1, ZNF462, CICP12, UBE2V1P5, IGHMBP2, CTD-2033A16.2, ULK1, ZNF275, ZNRF3, MSANTD1, OSBPL7
